GO term: cellular response to thyroid hormone stimulus
Species: Mus musculus
Database: Gene Ontology annotations
Description: A change in state or activity of a cell (in terms of movement, secretion, enzyme production, gene expression, etc.) as a result of a thyroid hormone stimulus.
Identifier: GO:0097067
Parent terms: is a cellular response to hormone stimulus; is a response to thyroid hormone
Child terms with annotated genes: cellular response to thyroxine stimulus (2)
Aspect: biological process
Evidence codes: IBA biological aspect of ancestor; IEA electronic annotation; IMP mutant phenotype; ISO sequence orthology

Genes annotated directly (5):
- Brd8 (bromodomain containing 8): involved in, IEA; ISO
- Med1 (mediator complex subunit 1): involved in, IBA; ISO; IEA
- Ppargc1a (peroxisome proliferative activated receptor, gamma, coactivator 1 alpha): involved in, ISO
- Rdx (radixin): involved in, IMP (occurs in thyroid follicular cell) PMID:21047789; ISO
- Thrb (thyroid hormone receptor beta): involved in, IEA; ISO

Genes annotated directly: involved in, IEA (6):
- Ghsr (growth hormone secretagogue receptor)
- Inhbb (inhibin beta-B)
- Ctss (cathepsin S)
- Gh (growth hormone)
- Ctsb (cathepsin B)
- Ctsh (cathepsin H)

Further genes annotated to more specific terms (2):
Gclm, Gclc
